Disease: spondylometaphyseal dysplasia
Species: Rattus norvegicus
Database: Rat Genome Database disease ontology annotations
Description: An osteochondrodysplasia characterized by platyspondyly (flattened vertebrae) and marked hip and knee metaphyseal lesions.
Identifier: DOID:0112295
Synonyms: SMD; spondylometaphyseal dysplasia (Smd); spondylometaphyseal dysplasias
Parent terms: is a osteochondrodysplasia
Child terms with annotated genes: spondylometaphyseal dysplasia Kozlowski type (1); spondylometaphyseal dysplasia Algerian type (1); spondylometaphyseal dysplasia corner fracture type (2); spondylometaphyseal dysplasia Sedaghatian type (1); axial spondylometaphyseal dysplasia (1); spondylometaphyseal dysplasia with cone-rod dystrophy (1); spondylometaphyseal dysplasia with corneal dystrophy (1); spondylometaphyseal dysplasia Megarbane-Dagher-Melike type (1); Spondylometaphyseal Dysplasia Pagnamenta Type (1); Odontochondrodysplasia (2); Combined Immunodeficiency with Autoimmunity and Spondylometaphyseal Dysplasia (1); Anadysplasia-Like, Spontaneously Remitting Spondylometaphyseal Dysplasia (1); Spondyloenchondrodysplasia (1)
Evidence codes: ISO sequence orthology

Genes annotated directly (6):
- Efl1 (elongation factor like GTPase 1): ISO from ClinVar PMID:25741868
- Fn1 (fibronectin 1): ISO from ClinVar PMID:25741868
- Col2a1 (collagen type II alpha 1 chain): ISO from ClinVar PMID:12429249
- Rpl13 (ribosomal protein L13): ISO from ClinVar PMID:23956136
- Col9a3 (collagen type IX alpha 3 chain): ISO from ClinVar PMID:25741868
- Tonsl (tonsoku-like, DNA repair protein): ISO from ClinVar PMID:25741868

Further genes annotated to more specific terms (11):
- Pam16 (presequence translocase associated motor 16)
- Pcyt1a (phosphate cytidylyltransferase 1A, choline)
- Prkg2 (protein kinase cGMP-dependent 2)
- Mia3 (MIA SH3 domain ER export factor 3)
- Gpx4 (glutathione peroxidase 4)
- Lbr (lamin B receptor)
- Acp5 (acid phosphatase 5, tartrate resistant)
- Cfap410 (cilia and flagella associated protein 410)
- Trpv4 (transient receptor potential cation channel, subfamily V, member 4)
- Trip11 (thyroid hormone receptor interactor 11)
- Plcb3 (phospholipase C beta 3)
